ELAC2 (Homo sapiens): relations recorded in curated interaction databases

ELAC2 interacts with AARS2 (BioGRID) [PMID 34079125]; ACAD9 (BioGRID) [PMID 32877691]; AIFM1 (BioGRID) [PMID 34079125]; AMACR (BioGRID) [PMID 33961781]; ARIH1 (BioGRID) [PMID 22863883]; ASCC2 (IntAct/BioGRID/HPRD) [PMID 16169070]; ATIC (BioGRID) [PMID 26344197]; AUH (BioGRID) [PMID 32877691]; AURKAIP1 (IntAct/BioGRID) [PMID 29568061]; BAG2 (BioGRID) [PMID 33961781]; BAG5 (BioGRID) [PMID 33961781]; BHLHA15 (BioGRID) [PMID 33961781]; BRD4 (BioGRID) [PMID 32416067]; BSG (BioGRID) [PMID 34709727]; C1QBP (BioGRID) [PMID 32877691]; C8orf82 (BioGRID) [PMID 32877691]; CAMKK1 (IntAct/BioGRID) [PMID 26496610]; CCDC90B (BioGRID) [PMID 32877691]; CDC34 (BioGRID) [PMID 29564676]; CEP19 (IntAct/BioGRID) [PMID 26638075]; CHCHD1 (BioGRID) [PMID 32877691]; CKAP5 (BioGRID) [PMID 26344197]; CLPP (BioGRID) [PMID 32628020]; COPS5 (IntAct/BioGRID) [PMID 21145461]; COX15 (BioGRID) [PMID 32877691].
ELAC2 interacts with COX4I1 (BioGRID) [PMID 34079125]; COX8A (BioGRID) [PMID 34079125]; CRYZ (BioGRID) [PMID 32877691]; CS (BioGRID) [PMID 32877691, 34079125]; CTBP1 (HPRD) [PMID 9858600]; CTBP2 (HPRD) [PMID 9858600]; CUX1 (IntAct/BioGRID/HPRD) [PMID 16169070]; DDA1 (BioGRID) [PMID 37689310]; DDX5 (BioGRID) [PMID 26344197]; DNAJC15 (BioGRID) [PMID 33957083]; DNAJC17 (BioGRID) [PMID 26344197]; DNAJC30 (BioGRID) [PMID 33957083]; DNAJC7 (BioGRID) [PMID 33957083, 35271311]; EFTUD2 (BioGRID) [PMID 28515276]; EIF2D (BioGRID) [PMID 26344197]; EIF6 (BioGRID) [PMID 26344197]; EXD2 (BioGRID) [PMID 32877691]; FASTKD2 (BioGRID) [PMID 32877691]; FASTKD3 (BioGRID) [PMID 32877691]; FASTKD5 (BioGRID) [PMID 32877691]; FBXO32 (BioGRID) [PMID 33462405]; FEN1 (BioGRID) [PMID 22863883]; FERMT2 (BioGRID) [PMID 26344197]; FKBP8 (BioGRID) [PMID 32877691]; FOXH1 (BioGRID) [PMID 16636667].
ELAC2 interacts with GATD3 (BioGRID) [PMID 32877691]; GFM1 (BioGRID) [PMID 32877691]; GFM2 (BioGRID) [PMID 32877691]; GLRX5 (BioGRID) [PMID 26344197]; GLYATL1 (BioGRID) [PMID 33961781]; GOLM1 (IntAct/HPRD) [PMID 16169070]; GORASP2 (BioGRID) [PMID 26344197]; GRSF1 (BioGRID) [PMID 29395067, 32877691]; H2BC10 (IntAct/BioGRID) [PMID 25281560]; H2BC4 (IntAct/BioGRID) [PMID 25281560]; H2BC6 (IntAct/BioGRID) [PMID 25281560]; H2BC7 (IntAct/BioGRID) [PMID 25281560]; H2BC8 (IntAct/BioGRID) [PMID 25281560]; HARS1 (BioGRID) [PMID 22863883, 26344197]; HDAC2 (BioGRID) [PMID 30737378]; HINT2 (BioGRID) [PMID 32877691]; HNRNPF (BioGRID) [PMID 26344197]; HNRNPH1 (BioGRID) [PMID 26344197]; HNRNPK (BioGRID) [PMID 26344197]; HSCB (IntAct/BioGRID) [PMID 28380382, 33957083]; HSD17B10 (BioGRID) [PMID 26344197]; HSPA8 (BioGRID) [PMID 27684187]; HSPA9 (BioGRID) [PMID 33957083]; HSPD1 (IntAct/BioGRID) [PMID 29568061]; IPO7 (BioGRID) [PMID 22863883].
ELAC2 interacts with IVL (BioGRID) [PMID 33961781]; KIF14 (BioGRID) [PMID 31586073]; KIF2C (BioGRID) [PMID 26344197]; LGALS7 (BioGRID) [PMID 33961781]; LGALS7B (BioGRID) [PMID 33961781]; LRPPRC (BioGRID) [PMID 32877691]; LRRK2 (IntAct) [PMID 31046837]; LSM1 (BioGRID) [PMID 29395067]; MALSU1 (BioGRID) [PMID 33961781]; MCUB (BioGRID) [PMID 32877691]; MCUR1 (BioGRID) [PMID 32877691]; MDH2 (BioGRID) [PMID 32877691]; METTL15 (BioGRID) [PMID 32877691]; METTL17 (BioGRID) [PMID 32877691]; MGST3 (IntAct) [PMID 29568061]; MRM1 (BioGRID) [PMID 29568061]; MRPL11 (BioGRID) [PMID 32877691]; MRPL21 (IntAct/BioGRID) [PMID 28514442, 33961781]; MRPL58 (BioGRID) [PMID 32877691]; MRPS12 (BioGRID) [PMID 32877691]; MRPS2 (BioGRID) [PMID 33961781]; MRPS24 (BioGRID) [PMID 33961781]; MRPS26 (BioGRID) [PMID 32877691]; MRPS30 (BioGRID) [PMID 26186194]; MRRF (BioGRID) [PMID 32877691].
ELAC2 interacts with MTERF3 (BioGRID) [PMID 32877691]; MTFMT (BioGRID) [PMID 32877691]; MTG1 (BioGRID) [PMID 32877691]; MTG2 (BioGRID) [PMID 32877691]; MTIF2 (BioGRID) [PMID 32877691]; MTIF3 (BioGRID) [PMID 32877691]; MTRES1 (BioGRID) [PMID 32877691]; MTRF1 (BioGRID) [PMID 32877691]; MTRF1L (BioGRID) [PMID 32877691]; MTRFR (BioGRID) [PMID 32877691]; MYC (BioGRID) [PMID 29467282, 30415952]; MYG1 (BioGRID) [PMID 26344197]; MYL10 (BioGRID) [PMID 33961781]; NDUFA7 (IntAct/HPRD) [PMID 16169070]; NDUFS7 (BioGRID) [PMID 33961781]; NGRN (BioGRID) [PMID 32877691]; NRDC (BioGRID) [PMID 22863883]; NTNG1 (BioGRID) [PMID 33961781]; NTRK1 (BioGRID) [PMID 25921289]; OPTN (BioGRID) [PMID 33545068]; OTC (BioGRID) [PMID 32877691]; PDHA1 (BioGRID) [PMID 34079125]; PDK1 (IntAct/BioGRID) [PMID 29568061]; PFDN1 (BioGRID) [PMID 22863883]; PFDN5 (BioGRID) [PMID 33961781].
ELAC2 interacts with PFKM (BioGRID) [PMID 26344197]; PFKP (BioGRID) [PMID 26344197]; PHB1 (BioGRID) [PMID 27025967]; PLEKHA4 (BioGRID) [PMID 31091453]; PMPCA (BioGRID) [PMID 32877691]; PMPCB (BioGRID) [PMID 32877691]; PPP2CB (BioGRID) [PMID 22863883]; PRKN (BioGRID) [PMID 35256949, 35509820]; PUF60 (IntAct/BioGRID) [PMID 17353931, 26344197]; PYCR1 (BioGRID) [PMID 35831314]; RING1 (HPRD) [PMID 9199346]; RMND1 (BioGRID) [PMID 32877691]; RNF123 (IntAct/BioGRID) [PMID 28514442, 33961781]; RPUSD3 (BioGRID) [PMID 32877691]; RPUSD4 (BioGRID) [PMID 32877691]; SARS1 (BioGRID) [PMID 22863883]; SENP3 (BioGRID) [PMID 26511642]; SERPINB4 (BioGRID) [PMID 33961781]; SLIRP (BioGRID) [PMID 32877691]; SMAD2 (BioGRID) [PMID 16636667]; SMAD3 (BioGRID) [PMID 16636667]; SNRNP70 (BioGRID) [PMID 29802200]; SNX5 (BioGRID) [PMID 22863883]; SPRTN (BioGRID) [PMID 33567341]; SSBP1 (BioGRID) [PMID 32877691].
ELAC2 interacts with SUMO2 (BioGRID) [PMID 32786267]; SURF1 (BioGRID) [PMID 32877691]; TACO1 (BioGRID) [PMID 32877691]; TAX1BP1 (BioGRID) [PMID 33545068]; TBK1 (BioGRID) [PMID 37506885]; TBRG4 (BioGRID) [PMID 32877691]; TEFM (BioGRID) [PMID 32877691]; TFAM (BioGRID) [PMID 32877691]; TGOLN2 (BioGRID) [PMID 35696571]; TNPO3 (BioGRID) [PMID 22863883]; TOP3B (BioGRID) [PMID 35748872]; TRAP1 (BioGRID) [PMID 34079125]; TRIM67 (BioGRID) [PMID 36215168]; TRMT10C (IntAct/BioGRID) [PMID 28514442, 33961781]; TRMT61B (IntAct/BioGRID) [PMID 29568061]; TRUB2 (BioGRID) [PMID 32877691]; TSFM (BioGRID) [PMID 32877691]; TSN (BioGRID) [PMID 22863883]; TUFM (BioGRID) [PMID 32877691]; UBAC1 (IntAct/BioGRID) [PMID 28514442, 33961781]; UQCRFS1 (BioGRID) [PMID 33961781]; VIRMA (BioGRID) [PMID 29507755]; VWA8 (BioGRID) [PMID 32877691]; WDR4 (BioGRID) [PMID 22863883]; XPO5 (BioGRID) [PMID 22863883].
ELAC2 interacts with YBEY (IntAct/BioGRID) [PMID 28514442, 33961781]; ZNHIT2 (BioGRID) [PMID 26344197]; ZRANB1 (BioGRID) [PMID 35944360].